GO term: cellular response to amino acid stimulus
Species: Caenorhabditis elegans
Database: Gene Ontology annotations
Description: Any process that results in a change in state or activity of a cell (in terms of movement, secretion, enzyme production, gene expression, etc.) as a result of an amino acid stimulus. An amino acid is a carboxylic acids containing one or more amino groups.
Identifier: GO:0071230
Synonyms: cellular response to amino acid
Parent terms: is a response to amino acid; is a cellular response to acid chemical
Child terms with annotated genes: cellular response to L-leucine (2)
Aspect: biological process
Evidence codes: IBA biological aspect of ancestor; ISS sequence or structural similarity

Genes annotated directly (3):
- lmtr-5 (Late endosomal/lysosomal adaptor and MAPK and MTOR activator 5): involved in, IBA
- lmtr-2 (Ragulator complex protein LAMTOR2 homolog): involved in, ISS; IBA
- lmtr-3 (Late endosomal/lysosomal adaptor and MAPK and MTOR activator 5): involved in, IBA

Further genes annotated to more specific terms (2):
- mel-26 (Protein maternal effect lethal 26;Protein roadkill)
- sesn-1 (Sestrin homolog)
